Organism: Homo sapiens
Source: Harmonizome dataset DrugBank Drug Targets
Set type: drug
Association: protein-drug associations by manual literature curation
Measurement: association by literature curation

Genes (17):
ADRA1A ADRA1B ADRA1D ADRA2A ADRA2B ADRA2C DRD1 DRD2 DRD3 DRD4 DRD5 HTR1A HTR1B HTR1D HTR2A HTR2B HTR2C

Set: Pergolide
A diamine that is ergoline in which the beta-hydrogen at position 8 is replaced by a (methylthio)methyl group and the hydrogen attached to the piperidine nitrogen (position 6) is replaced by a propyl group. A dopamine D2 receptor agonist which also has D1 and D2 agonist properties, it is used as the mesylate salt in the management of Parkinson's disease, although it was withdrawn from the U.S. and Canadian markets in 2007 due to an increased risk of cardiac valve dysfunction. (Chemical Entities of Biological Interest Ontology, CHEBI_63617)
Link: http://www.drugbank.ca/drugs/DB01186
